Organism: Mus musculus
Source: Gene Ontology annotations
Aspect: cellular component
Evidence codes: IEA electronic annotation; ISO sequence orthology

Genes annotated directly (2):
- Calcr: part of, IEA; ISO
- Ramp3: part of, IEA; ISO

GO term: amylin receptor complex 3
A G protein-coupled receptor complex that serves as a receptor for amylin polypeptide (AMY) and consists of a calcitonin receptor (CTR/CALCR) and a receptor activity-modifying protein (RAMP) 3. Amylin receptor complex 3 (AMY3) also serves as a receptor for the amyloid-beta complex. Ligand binding to AMY3 results in increased cytosolic calcium ion levels and in activation on multiple intracellular signaling pathways.
Identifier: GO:0150058
Synonyms: AMY3 complex
Parent terms: is a amylin receptor complex
